microRNA set: Lhx2
Species: Mus musculus
Database: miEAA, TransmiR Transcription factors precursor

microRNAs (24):
mmu-mir-128-1 mmu-mir-429 mmu-mir-5621 mmu-mir-6931 mmu-mir-22 mmu-mir-7009 mmu-mir-1903 mmu-mir-9-2 mmu-mir-759 mmu-mir-7687 mmu-mir-1190 mmu-mir-101c mmu-mir-7025 mmu-mir-200a mmu-mir-5627 mmu-mir-6926 mmu-mir-3064 mmu-mir-1970c mmu-mir-200b mmu-mir-12182 mmu-mir-6236 mmu-mir-6966 mmu-mir-7002 mmu-mir-6958
